# Moexipril Action Pathway

Organism: Homo sapiens
Source: SMPDB, Enrichment Map gene sets

Genes (3):
- AGT (angiotensinogen)
- REN (renin)
- ACE (angiotensin I converting enzyme)

Identifier: SMP0000151
